Organism: Rattus norvegicus
Source: Gene Ontology annotations
Aspect: biological process
Further genes annotated only to more specific terms: 593
Evidence codes: IBA biological aspect of ancestor; IDA direct assay; IEA electronic annotation; IEP expression pattern; IMP mutant phenotype; ISO sequence orthology; ISS sequence or structural similarity; NAS non-traceable author statement; TAS traceable author statement

Genes annotated directly (25):
- Lhx1 (LIM homeobox 1): acts upstream of or within, ISO | involved in, ISS
- Ccl3 (C-C motif chemokine ligand 3): involved in, ISS; ISO
- Panx3 (pannexin 3): involved in, IMP PMID:14597722; IBA
- Hmmr (hyaluronan-mediated motility receptor): involved in, NAS PMID:11596057
- Gja8 (gap junction protein, alpha 8): involved in, IDA PMID:16123426; IBA
- Fgfr3 (fibroblast growth factor receptor 3): involved in, IDA PMID:15231666
- Panx1 (Pannexin 1): involved in, IMP PMID:14597722; IBA
- Ereg (epiregulin): involved in, ISS; IEA; ISO
- Shh: acts upstream of or within, ISO | involved in, IEA; ISS
- Gjc1 (gap junction protein, gamma 1): acts upstream of or within, ISO | involved in, IDA PMID:11668048; IBA
- Fgfbp1 (fibroblast growth factor binding protein 1): involved in, IDA PMID:10831072; IBA
- Gja4 (gap junction protein, alpha 4): involved in, IMP PMID:15319213; IBA
- Thy1 (Thy-1 cell surface antigen): acts upstream of or within positive effect, IDA (part of cerebral cortex neuron differentiation) PMID:22479590 | involved in, ISO
- Gjc2 (gap junction protein, gamma 2): acts upstream of or within, ISO | involved in, IBA
- Fzd1 (frizzled class receptor 1): acts upstream of or within, ISO | involved in, ISO
- Gjb4 (gap junction protein, beta 4): involved in, ISS; IBA; ISO
- Pth (parathyroid hormone): involved in, IDA PMID:22696456
- Sdc4 (syndecan 4): involved in, NAS PMID:12135485
- Gja1 (gap junction protein, alpha 1): acts upstream of or within, ISO | involved in, IDA PMID:15048573; IEA; IBA; ISO
- Gjd2 (gap junction protein, delta 2): acts upstream of or within, ISO | involved in, IEP PMID:12064624; IBA
- Tbx5 (T-box transcription factor 5): acts upstream of positive effect, ISO | involved in, ISS; ISO
- Gjb2 (gap junction protein, beta 2): involved in, TAS PMID:12064607; ISS; IBA; ISO
- Panx2 (pannexin 2): involved in, IMP PMID:14597722; IBA
- Pomc (proopiomelanocortin): involved in, IBA; ISO
- Sdc1 (syndecan 1): involved in, NAS PMID:12135485

Genes annotated directly: acts upstream of or within, ISO (18):
Barx1, Bhlha15, Dll1, Fgf10, Fgf9, Fgfr2, Frmpd1, Fzd2, Gata1, Gata4, Gpsm2, Grem1, Hoxa5, Itsn1, Itsn2, Lhx5, Lrp5, Nfe2

Genes annotated directly: involved in, IBA (16):
- Gjb6 (gap junction protein, beta 6)
- Adra1d (adrenoceptor alpha 1D)
- Gja3 (gap junction protein, alpha 3)
- Gjb5 (gap junction protein, beta 5)
- Adra1a (adrenoceptor alpha 1A)
- Gjd4 (gap junction protein, delta 4)
- Gjb1 (gap junction protein, beta 1)
- Gja6 (gap junction protein, alpha 6)
- Gje1 (gap junction protein, epsilon 1)
- Gja10 (gap junction protein, alpha 10)
- Fgfbp3 (fibroblast growth factor binding protein 3)
- Fjx1 (four-jointed box kinase 1)
- Gjb3 (gap junction protein, beta 3)
- Adra1b (adrenoceptor alpha 1B)
- Gjd3 (gap junction protein, delta 3)
- Gja5 (gap junction protein, alpha 5)

Genes annotated directly: involved in, ISO (11):
Asz1 Sfrp2 Ccr5 Wnt2 Ccr1 Gpnmb Cxcl13 Ccl5 Pkp2 Bcas3 Xcl1

Genes annotated directly: involved in, IEA (5):
Dhh Sh2d1a Efnb3 Ihh Ccl12

Genes annotated directly: involved in, IEA; ISO (4):
Edn1, Stab1, Wnt1, Aimp1

GO term: cell-cell signaling
Any process that mediates the transfer of information from one cell to another. This process includes signal transduction in the receiving cell and, where applicable, release of a ligand and any processes that actively facilitate its transport and presentation to the receiving cell. Examples include signaling via soluble ligands, via cell adhesion molecules and via gap junctions.
Identifier: GO:0007267
Synonyms: cell-cell signalling
Parent terms: is a cell communication; is a signaling
Child terms with annotated genes: mesodermal-endodermal cell signaling (1); endodermal-mesodermal cell signaling (2); gamma-aminobutyric acid signaling pathway (33); ectoderm and mesoderm interaction (1); cerebellar Purkinje cell-granule cell precursor cell signaling (2); signal release (211); autocrine signaling (8); paracrine signaling (7); endocrine signaling (1); cell-cell signaling involved in cell fate commitment (3); mesenchymal-epithelial cell signaling (11); epithelial-mesenchymal cell signaling (5); epiblast cell-extraembryonic ectoderm cell signaling (1); c-di-GMP signaling (2); Purkinje myocyte to ventricular cardiac muscle cell signaling (4); synaptic signaling (445); glial cell-neuron signaling (4); neuron-glial cell signaling (5)
